Organism: Aspergillus nidulans FGSC A4
Source: Gene Ontology annotations
Aspect: molecular function
Evidence codes: IBA biological aspect of ancestor

Genes annotated directly (1):
- ANIA_07335 (uncharacterized protein): enables, IBA

Further genes annotated to more specific terms (3):
ANIA_02278 ANIA_08232 ANIA_10970

GO term: DNA-binding transcription factor binding
Binding to a DNA-binding transcription factor, a protein that interacts with a specific DNA sequence (sometimes referred to as a motif) within the regulatory region of a gene to modulate transcription.
Identifier: GO:0140297
Parent terms: is a transcription factor binding
Child terms with annotated genes: RNA polymerase II-specific DNA-binding transcription factor binding (3)
